Transcription factor: ZNF843 (zinc finger protein 843)
Species: Homo sapiens
Database: ChEA3 tissue library, circulatory
Content: genes co-expressed with the factor in samples of this tissue

Co-expressed genes (300):
ANKRD62, WDR97, FLG2, AC016712.1, RHBG, RP11-58E21.1, RSPH10B2, RP11-339B9.1, AC019109.1, CPB1, RSPH10B, DNAJC28, ATP1A4, RASGRP4, ZNF321P, CTC-543D15.1, CTRC, RP11-730A19.5, PCDHA9, CYP3A43, AZU1, WDR93, CXCR2, CTC-539A10.7, NIFKP4,
LINC03042, B3GAT2, RP11-791G16.2, RPL21P135, IAPP, NANOGP1, RP11-270M14.1, DNAAF1, GABRG3, ARHGAP42P4, RP11-34P1.1, SWSAP1, SHC1P2, CA14, IZUMO2, RP1-34L19.1, MYO15A, RP11-804M7.1, GSDMA, C1orf210, NUFIP1P1, RP11-515E23.1, RP11-2I17.1, GNG4, RRN3P3,
YWHAQP5, LRRC34, CHRNB4, RP11-624J6.2, CDC20B, HMGB1P39, AL354828.1, ZNF835, MDS2, RP11-570L14.1, RBM22P2, PTK6, RP11-382D8.5, HERPUD2, IPO5P1, GSTT4, AGMAT, POU2F3, BCL2L15, DNAJC5B, SVOP, PRR27, IL40, FUT2BP, CDH7,
MOGAT3, RP4-701O16.5, NOTO, RP11-451G4.2, TMEM105, SFT2D3, TAT, NLRP12, RP11-1348G14.1, GCNT3, MAP1LC3C, BCL2L14, MTCO1P25, OTUD6A, IGHVII-20-3, AC005154.7, OLA1P2, CFAP107, RP11-179A10.2, ZNF414, CFAP206, CDHR4, ADGRD2, PDE6B, WBP2NL,
CACNA1A, RPS6P20, CYP8B1, AICDA, NR6A1, CALHM1, CTSW, BRDT, COX16, CCDC198, ODAPH, TRAPPC2, SCN3B, LILRA2, WIPF3, FAM186A, SMIM31, CNDP1, SLC36A2, MAST1, BACH2, EPHA1, EIF5AP2, HSD17B13, TMEM266,
TMEM169, ZNF578, CTD-2521M24.4, LYPD5, RP5-994D16.11, APOBEC3D, AC110926.4, CNR2, GRAMD2A, RP11-586D19.1, GP2, SLITRK5, KCNH6, CCDC126, FADS6, FAM153CP, STX1B, PGBD5, KCNJ3, RP11-333E13.4, BMP3, G6PC1, HOATZ, CMB9-22P13.1, CRADD,
BCL11A, TMEM144, CTB-134H23.3, CCR6, ETFBKMT, MACC1, ZNF396, PTMAP5, TDRD12, TMC4, ACSL6, STAC2, PLD5, CCNB3P1, CHIAP2, MAPT, RBFOX3, UNGP1, ABHD1, GPR35, RIMS2, WDR17, CAPN12, LRRC36, IZUMO1,
FFAR4, CRIPTO, RP11-15G8.1, LGSN, RP11-209M4.1, CA6, RP11-124D2.7, RP11-358L22.2, KCNG4, RP11-643G16.4, INGX, RP11-503N18.5, SYT14, AC069542.1, MIXL1, FAM76A, SRARP, LRRC19, TPTE2P6, KCNJ14, CTB-159G17.3, LIPH, CDH3, CADM1, HSPB9,
C10orf67, KLK11, DDX25, SV2C, FRMPD1, GBP1P1, DSTNP2, PIWIL2, BSND, RP5-859M6.1, SLC19A4P, SLC26A4, SCML2, BOLA2P2, AC012454.4, SRCIN1, MATK, HYKK, TCTN2, BTN3A2, AP003068.18, RAB2B, HMGN1P14, MARVELD3, EIF4E,
MEMO1, AC010287.1, MS4A10, RPS12P26, ESRRB, AC005176.2, NEK5, RPL23AP87, LRRD1, CCNI2, GPM6A, USP29, CNNM2, AC136289.1, NAALADL2, ZCCHC8, RNF222, LIN52, MSANTD1, CHST5, NEUROD1, KLRK1, CTD-2192J16.17, RIC3, DCD,
ANKS1B, PNLIPRP1, NPAP1P2, ZNG1E, UPB1, CCT6B, C1QTNF2, PRAM1, SCYL3, LLNLF-187D8.1, TBXA2R, ARL5C, MTND1P10, SLC7A9, PLA2G4D, MTND2P12, UBE2L5, CCDC158, MCOLN2, ADD2, VRK3, RP11-617J18.1, XKR5, TCAM1P, PTGES3L,
FGF23, ZNF280B, CCR4, IQCN, PNPLA1, RP11-111M22.2, SLC25A34, RP1-190J20.2, RPS6KA6, AC129778.2, KLHL35, RPL7P32, MEFV, RPSAP36, RASSF6, VWA5B1, PHACTR1, NOG, MISFA, KCNJ2, CPHL1P, C2orf68, RP11-266I3.1, PEAK3, ZNF268
